# MPT_INCREASED_MAMMARY_ADENOCARCINOMA_INCIDENCE

Organism: Mus musculus
Source: MSigDB 2026.2.Mm, tumour phenotype ontology

higher than normal incidence of malignant tumors of the mammary gland

Members (22):
Actb, Apc, Bap1, Dkc1, Fzr1, Gpx7, Hprt1, Hras, Mcm4, Mdm2, Met, Nbn, Prdx1, Pten, Rint1, Rnf8, S100a4, Smarca4, Stat1, Tcf7, Trim62, Trp53

Exact source: MP:0001883
